Phenotype: Edema
Species: Homo sapiens
Database: Human Phenotype Ontology gene annotations
Description: An abnormal accumulation of fluid beneath the skin, or in one or more cavities of the body.
Identifier: HP:0000969
Synonyms: Dropsy; Fluid retention; Hydrops; Oedema; Water retention
Parent terms: is a Abnormality of fluid regulation
Child terms with annotated genes: Facial edema (142); Lymphedema (76); Joint swelling (53); Hydrops fetalis (136); Cerebral edema (32); Pleural effusion (99); Intestinal edema (2); Generalized edema (27); Hyperkeratosis over edematous areas (1); Edema of the dorsum of hands (16); Hypoproteinemic edema (1); Pedal edema (60); Increased nuchal translucency (66); Pharyngeal edema (3); Laryngeal edema (5); Corneal stromal edema (13); Peripheral edema (11); Peau d'orange (4); Fetal skin edema (4); Genital edema (4); Tongue edema (2); Pulmonary edema (30); Angioedema (13); Muscular edema (1)
Further genes annotated only to more specific terms: 483

Genes with this phenotype in their diseases (229):
- ABCC6: Generalized arterial calcification of infancy (ORPHA:51608, occasional)
- ABCC9: Familial isolated dilated cardiomyopathy (ORPHA:154, frequent)
- ACAT1: Beta-ketothiolase deficiency (ORPHA:134, occasional)
- ACBD6: neurodevelopmental disorder with progressive movement abnormalities (OMIM:620785, 1/45)
- ACTC1 (actin alpha cardiac muscle 1): Familial isolated dilated cardiomyopathy (ORPHA:154, frequent)
- ACTN2: Familial isolated dilated cardiomyopathy (ORPHA:154, frequent)
- ACTN4: Hereditary steroid-resistant nephrotic syndrome (ORPHA:656, very frequent); focal segmental glomerulosclerosis 1 (OMIM:603278)
- ADA: Omenn syndrome (ORPHA:39041, frequent)
- AGBL1: Fuchs endothelial corneal dystrophy (ORPHA:98974, very frequent)
- AGGF1: Capillary-lymphatic-venous malformation with segmental distribution (ORPHA:90308, occasional)
- AIP: ACTH-secreting pituitary adenoma (OMIM:219090)
- ALB: congenital analbuminemia (OMIM:616000, 2/2); Congenital analbuminemia (ORPHA:86816, very frequent)
- ALG12: ALG12-congenital disorder of glycosylation (OMIM:607143); ALG12-CDG (ORPHA:79324, very rare)
- ALG8: ALG8-congenital disorder of glycosylation (OMIM:608104, 4/4); ALG8-CDG (ORPHA:79325, frequent)
- ANKFY1: Hereditary steroid-resistant nephrotic syndrome (ORPHA:656, very frequent)
- ANKRD1: Familial isolated dilated cardiomyopathy (ORPHA:154, frequent)
- ANLN: Hereditary steroid-resistant nephrotic syndrome (ORPHA:656, very frequent)
- APOL1: Hereditary steroid-resistant nephrotic syndrome (ORPHA:656, very frequent)
- ARHGAP24: Hereditary steroid-resistant nephrotic syndrome (ORPHA:656, very frequent)
- ARHGDIA: nephrotic syndrome, type 8 (OMIM:615244); Hereditary steroid-resistant nephrotic syndrome (ORPHA:656, very frequent)
- ATP7B: Wilson disease (OMIM:277900, 3/3)
- AVIL: Hereditary steroid-resistant nephrotic syndrome (ORPHA:656, very frequent)
- B4GALT1: B4GALT1-CDG (ORPHA:79332, occasional)
- BAG3: Familial isolated dilated cardiomyopathy (ORPHA:154, frequent)
- BAG5: Familial isolated dilated cardiomyopathy (ORPHA:154, frequent)
- BLTP1: Alkuraya-Kucinskas syndrome (OMIM:617822)
- BMPR1A: Generalized juvenile polyposis/juvenile polyposis coli (ORPHA:329971, occasional)
- BPTF: Kaposi sarcoma, susceptibility to (OMIM:148000)
- BSND: Bartter disease type 4A (OMIM:602522)
- CAP2: Familial isolated dilated cardiomyopathy (ORPHA:154, frequent)
- CCDC88A: PEHO-like syndrome (OMIM:617507, 3/3)
- CD28 (CD28 molecule): Sézary syndrome (ORPHA:3162, occasional); Classic mycosis fungoides (ORPHA:2584, occasional)
- CD2AP: Hereditary steroid-resistant nephrotic syndrome (ORPHA:656, very frequent)
- CD55 (CD55 molecule (Cromer blood group)): protein-losing enteropathy (OMIM:226300, 9/11)
- CFTR: Aquagenic palmoplantar keratoderma (ORPHA:498359, occasional)
- CHD7 (chromodomain helicase DNA binding protein 7): Omenn syndrome (ORPHA:39041, frequent)
- CHRNA1: lethal multiple pterygium syndrome (OMIM:253290)
- CHRND: lethal multiple pterygium syndrome (OMIM:253290)
- CHRNG: lethal multiple pterygium syndrome (OMIM:253290)
- CLCNKA (chloride voltage-gated channel Ka): Bartter disease type 4B (OMIM:613090)
- CLCNKB: Bartter disease type 4B (OMIM:613090)
- COL2A1: Achondrogenesis type 2 (ORPHA:93296, frequent); achondrogenesis type II (OMIM:200610)
- COL4A3 (collagen type IV alpha 3 chain): Hereditary steroid-resistant nephrotic syndrome (ORPHA:656, very frequent)
- COL8A2: Fuchs endothelial corneal dystrophy (ORPHA:98974, very frequent)
- COQ8B: Hereditary steroid-resistant nephrotic syndrome (ORPHA:656, very frequent); nephrotic syndrome, type 9 (OMIM:615573)
- CRB2: Hereditary steroid-resistant nephrotic syndrome (ORPHA:656, very frequent)
- CRYAB: Familial isolated dilated cardiomyopathy (ORPHA:154, frequent)
- CSRP3: Familial isolated dilated cardiomyopathy (ORPHA:154, frequent)
- CTLA4: Sézary syndrome (ORPHA:3162, occasional); Classic mycosis fungoides (ORPHA:2584, occasional)
- DAAM2: Hereditary steroid-resistant nephrotic syndrome (ORPHA:656, very frequent)
- DCLRE1C (DNA cross-link repair 1C): Omenn syndrome (ORPHA:39041, frequent); Omenn syndrome (OMIM:603554, 1/1)
- DES (desmin): Familial isolated dilated cardiomyopathy (ORPHA:154, frequent)
- DGKE: Immunoglobulin-mediated membranoproliferative glomerulonephritis (ORPHA:329903, frequent)
- DIS3L2 (DIS3 like 3'-5' exoribonuclease 2): Perlman syndrome (OMIM:267000)
- DMD: Familial isolated dilated cardiomyopathy (ORPHA:154, frequent)
- DOLK: Familial isolated dilated cardiomyopathy (ORPHA:154, frequent)
- DSG2: Familial isolated dilated cardiomyopathy (ORPHA:154, frequent)
- DSP: Familial isolated dilated cardiomyopathy (ORPHA:154, frequent); arrhythmogenic cardiomyopathy with wooly hair and keratoderma (OMIM:605676)
- DUOX2: Genetic transient congenital hypothyroidism (ORPHA:226316, very rare)
- EBP: X-linked chondrodysplasia punctata 2 (OMIM:302960)
- EMP2: Hereditary steroid-resistant nephrotic syndrome (ORPHA:656, very frequent)
- ENG: Generalized juvenile polyposis/juvenile polyposis coli (ORPHA:329971, occasional)
- ENPP1: Generalized arterial calcification of infancy (ORPHA:51608, occasional)
- EPHB4: lymphatic malformation 7 (OMIM:617300)
- ERBB3: lethal congenital contracture syndrome 2 (OMIM:607598)
- ERCC5: cerebrooculofacioskeletal syndrome 3 (OMIM:616570)
- FECH: protoporphyria, erythropoietic, 1 (OMIM:177000); Autosomal erythropoietic protoporphyria (ORPHA:79278, occasional)
- FGA: familial visceral amyloidosis (OMIM:105200)
- FHL2: Familial isolated dilated cardiomyopathy (ORPHA:154, frequent)
- FKTN: Familial isolated dilated cardiomyopathy (ORPHA:154, frequent)
- FLNC: Familial isolated dilated cardiomyopathy (ORPHA:154, frequent)
- GAPVD1: Hereditary steroid-resistant nephrotic syndrome (ORPHA:656, very frequent)
- GATA1: Congenital erythropoietic porphyria (ORPHA:79277, very rare)
- GATAD1: Familial isolated dilated cardiomyopathy (ORPHA:154, frequent)
- GBE1: glycogen storage disease due to glycogen branching enzyme deficiency (OMIM:232500)
- GET3: Familial isolated dilated cardiomyopathy (ORPHA:154, frequent)
- GLE1: lethal congenital contracture syndrome 1 (OMIM:253310)
- GNA14: Kaposiform hemangioendothelioma (ORPHA:2122, frequent)
- GNAQ: Familial multiple nevi flammei (ORPHA:624, occasional)
- GSN: AGel amyloidosis (ORPHA:85448, frequent)
- HAND2 (heart and neural crest derivatives expressed 2): Familial isolated dilated cardiomyopathy (ORPHA:154, frequent)
- HERC2: Prader-Willi syndrome (OMIM:176270, 9/12)
- HMGCL: 3-hydroxy-3-methylglutaric aciduria (ORPHA:20, occasional)
- HPGD: Pachydermoperiostosis (ORPHA:2796, frequent)
- IFIH1: Aicardi-Goutieres syndrome 7 (OMIM:615846, 2/5)
- IFT140: short-rib thoracic dysplasia 9 with or without polydactyly (OMIM:266920, 1/1)
- IL2RG: Omenn syndrome (ORPHA:39041, frequent)
- IL6: Kaposi sarcoma, susceptibility to (OMIM:148000)
- IL7R (interleukin 7 receptor): Omenn syndrome (ORPHA:39041, frequent)
- INF2: Hereditary steroid-resistant nephrotic syndrome (ORPHA:656, very frequent)
- INPPL1: opsismodysplasia (OMIM:258480)
- IRAK1: Pediatric systemic lupus erythematosus (ORPHA:93552, frequent)
- JAG1 (jagged canonical Notch ligand 1): Charcot-Marie-Tooth disease, axonal, Type 2HH (OMIM:619574, 2/8)
- JPH2: Familial isolated dilated cardiomyopathy (ORPHA:154, frequent)
- KANK2: Hereditary steroid-resistant nephrotic syndrome (ORPHA:656, very frequent)
- KCNN4: Dehydrated hereditary stomatocytosis (ORPHA:3202, occasional)
- KIF11: Microcephaly-chorioretinopathy-lymphedema syndrome (ORPHA:2526, frequent)
- KIT: cutaneous mastocytosis (OMIM:154800)
- KRT13: white sponge nevus 2 (OMIM:615785)
- KRT2: Superficial epidermolytic ichthyosis (ORPHA:455, very frequent)
- LAMA3: Severe generalized junctional epidermolysis bullosa (ORPHA:79404, occasional)
- LAMA4: Familial isolated dilated cardiomyopathy (ORPHA:154, frequent)
- LAMA5: Hereditary steroid-resistant nephrotic syndrome (ORPHA:656, very frequent)
- LAMB2: Pierson syndrome (OMIM:609049)
- LAMB3: Severe generalized junctional epidermolysis bullosa (ORPHA:79404, occasional)
- LAMC2: Severe generalized junctional epidermolysis bullosa (ORPHA:79404, occasional)
- LDB3: Familial isolated dilated cardiomyopathy (ORPHA:154, frequent)
- LMNA: Familial isolated dilated cardiomyopathy (ORPHA:154, frequent)
- LMOD2: Familial isolated dilated cardiomyopathy (ORPHA:154, frequent)
- LPIN2: Majeed syndrome (ORPHA:77297, frequent)
- LYST: Chédiak-Higashi syndrome (ORPHA:167, occasional)
- MAGEL2: Prader-Willi syndrome (OMIM:176270, 9/12)
- MAGI2: Hereditary steroid-resistant nephrotic syndrome (ORPHA:656, very frequent)
- MAPRE2: Multiple benign circumferential skin creases on limbs (ORPHA:2505, very frequent)
- MKKS: McKusick-Kaufman syndrome (OMIM:236700)
- MKRN3: Prader-Willi syndrome (OMIM:176270, 9/12)
- MKRN3-AS1: Prader-Willi syndrome (OMIM:176270, 9/12)
- MOGS: MOGS-CDG (ORPHA:79330, occasional)
- MPI: MPI-CDG (ORPHA:79319, frequent); MPI-congenital disorder of glycosylation (OMIM:602579, 1/2)
- MRPS16: combined oxidative phosphorylation defect type 2 (OMIM:610498, 1/1)
- MRPS22: hypotonia with lactic acidemia and hyperammonemia (OMIM:611719)
- MVK: mevalonic aciduria (OMIM:610377, 2/3)
- MYBPC3: Familial isolated dilated cardiomyopathy (ORPHA:154, frequent)
- MYH6: Familial isolated dilated cardiomyopathy (ORPHA:154, frequent)
- MYH7: Familial isolated dilated cardiomyopathy (ORPHA:154, frequent)
- MYO1E: Hereditary steroid-resistant nephrotic syndrome (ORPHA:656, very frequent); focal segmental glomerulosclerosis 6 (OMIM:614131, 2/2)
- MYPN: Familial isolated dilated cardiomyopathy (ORPHA:154, frequent)
- NEU1: Congenital sialidosis type 2 (ORPHA:93400, frequent)
- NEXN: Familial isolated dilated cardiomyopathy (ORPHA:154, frequent)
- NLRP3: CINCA syndrome (ORPHA:1451, frequent)
- NPAP1: Prader-Willi syndrome (OMIM:176270, 9/12)
- NPHS1: congenital nephrotic syndrome, Finnish type (OMIM:256300); Hereditary steroid-resistant nephrotic syndrome (ORPHA:656, very frequent)
- NPHS2: Hereditary steroid-resistant nephrotic syndrome (ORPHA:656, very frequent); nephrotic syndrome, type 2 (OMIM:600995)
- NR2E3: enhanced S-cone syndrome (OMIM:268100)
- NRAP: Familial isolated dilated cardiomyopathy (ORPHA:154, frequent)
- NRAS: Noonan syndrome 6 (OMIM:613224)
- NUDCD3: Omenn syndrome (ORPHA:39041, frequent)
- NUP107: Galloway-Mowat syndrome 7 (OMIM:618348, 2/5); Hereditary steroid-resistant nephrotic syndrome (ORPHA:656, very frequent)
- NUP133: Hereditary steroid-resistant nephrotic syndrome (ORPHA:656, very frequent)
- NUP160: Hereditary steroid-resistant nephrotic syndrome (ORPHA:656, very frequent)
- NUP205: Hereditary steroid-resistant nephrotic syndrome (ORPHA:656, very frequent)
- NUP37 (nucleoporin 37): Hereditary steroid-resistant nephrotic syndrome (ORPHA:656, very frequent)
- NUP85: Hereditary steroid-resistant nephrotic syndrome (ORPHA:656, very frequent)
- NUP93: Hereditary steroid-resistant nephrotic syndrome (ORPHA:656, very frequent)
- OSGEP: Galloway-Mowat syndrome 3 (OMIM:617729)
- OTULIN: autoinflammation, panniculitis, and dermatosis syndrome, autosomal dominant (OMIM:621030, 1/1)
- PAX2: Renal hypoplasia, bilateral (ORPHA:97362, occasional); Hereditary steroid-resistant nephrotic syndrome (ORPHA:656, very frequent); renal coloboma syndrome (OMIM:120330, occasional)
- PBX1: Renal hypoplasia, bilateral (ORPHA:97362, occasional)
- PDSS2: coenzyme Q10 deficiency, primary, 3 (OMIM:614652, 1/1)
- PIEZO1: lymphatic malformation 6 (OMIM:616843); Dehydrated hereditary stomatocytosis (ORPHA:3202, occasional)
- PIGA: multiple congenital anomalies-hypotonia-seizures syndrome 2 (OMIM:300868, 1/1)
- PIK3CA: Capillary-lymphatic-venous malformation with segmental distribution (ORPHA:90308, occasional)
- PLCE1: Hereditary steroid-resistant nephrotic syndrome (ORPHA:656, very frequent); nephrotic syndrome, type 3 (OMIM:610725)
- PLD1: cardiac valvular defect, developmental (OMIM:212093)
- PLN: Familial isolated dilated cardiomyopathy (ORPHA:154, frequent)
- PMM2: PMM2-congenital disorder of glycosylation (OMIM:212065, 2/20)
- POLG: Autosomal dominant progressive external ophthalmoplegia (ORPHA:254892, very rare)
- POLG2: Autosomal dominant progressive external ophthalmoplegia (ORPHA:254892, very rare)
- PPCS: Familial isolated dilated cardiomyopathy (ORPHA:154, frequent)
- PRDM16: Familial isolated dilated cardiomyopathy (ORPHA:154, frequent)
- PRF1: familial hemophagocytic lymphohistiocytosis 2 (OMIM:603553, 3/9)
- PSAT1: Neu-Laxova syndrome 2 (OMIM:616038, 8/11)
- PSEN1: Familial isolated dilated cardiomyopathy (ORPHA:154, frequent)
- PSEN2: Familial isolated dilated cardiomyopathy (ORPHA:154, frequent)
- PSMB10: Omenn syndrome (ORPHA:39041, frequent)
- PSMG2: proteasome-associated autoinflammatory syndrome 4 (OMIM:619183, 1/1)
- PTPRO: Hereditary steroid-resistant nephrotic syndrome (ORPHA:656, very frequent); nephrotic syndrome, type 6 (OMIM:614196, 5/5)
- PWAR1: Prader-Willi syndrome (OMIM:176270, 9/12)
- PWRN1: Prader-Willi syndrome (OMIM:176270, 9/12)
- RAF1: Familial isolated dilated cardiomyopathy (ORPHA:154, frequent)
- RAG1: Omenn syndrome (ORPHA:39041, frequent); Omenn syndrome (OMIM:603554, 1/1)
- RAG2: Omenn syndrome (ORPHA:39041, frequent); Omenn syndrome (OMIM:603554, 1/1)
- RBM20: Familial isolated dilated cardiomyopathy (ORPHA:154, frequent)
- RMRP: Omenn syndrome (ORPHA:39041, frequent)
- RNU7-1: Aicardi-Goutieres syndrome 9 (OMIM:619487, 1/16)
- RPL3L: Familial isolated dilated cardiomyopathy (ORPHA:154, frequent)
- RRM2B: Autosomal dominant progressive external ophthalmoplegia (ORPHA:254892, very rare)
- RYR1: Congenital multicore myopathy with external ophthalmoplegia (ORPHA:98905, occasional)
- SAT1: Pediatric systemic lupus erythematosus (ORPHA:93552, frequent)
- SCARB2: action myoclonus-renal failure syndrome (OMIM:254900, 2/2)
- SCN5A: Familial isolated dilated cardiomyopathy (ORPHA:154, frequent)
- SDHA: Familial isolated dilated cardiomyopathy (ORPHA:154, frequent)
- SGCD: Familial isolated dilated cardiomyopathy (ORPHA:154, frequent)
- SGPL1: nephrotic syndrome 14 (OMIM:617575)
- SLC25A4: Autosomal dominant progressive external ophthalmoplegia (ORPHA:254892, very rare)
- SLC26A2: achondrogenesis type IB (OMIM:600972)
- SLC4A1: Dehydrated hereditary stomatocytosis (ORPHA:3202, occasional)
- SLC4A11: Fuchs endothelial corneal dystrophy (ORPHA:98974, very frequent)
- SLCO2A1: Pachydermoperiostosis (ORPHA:2796, frequent)
- SMAD4: Generalized juvenile polyposis/juvenile polyposis coli (ORPHA:329971, occasional)
- SNHG14: Prader-Willi syndrome (OMIM:176270, 9/12)
- SNORD115-1: Prader-Willi syndrome (OMIM:176270, 9/12)
- SNORD116-1: Prader-Willi syndrome (OMIM:176270, 9/12)
- SPOUT1: neurodevelopmental disorder with poor growth, seizures, and brain abnormalities (OMIM:621154, 1/1)
- SPP1: Pediatric systemic lupus erythematosus (ORPHA:93552, frequent)
- STAT4: Pediatric systemic lupus erythematosus (ORPHA:93552, frequent)
- STX11: familial hemophagocytic lymphohistiocytosis 4 (OMIM:603552, 5/14)
- TAF1A (TATA-box binding protein associated factor, RNA polymerase I subunit A): Familial isolated dilated cardiomyopathy (ORPHA:154, frequent)
- TAFAZZIN: Familial isolated dilated cardiomyopathy (ORPHA:154, frequent)
- TALDO1: Transaldolase deficiency (ORPHA:101028, frequent)
- TBC1D8B: Hereditary steroid-resistant nephrotic syndrome (ORPHA:656, very frequent)
- TCAP: Familial isolated dilated cardiomyopathy (ORPHA:154, frequent)
- TCF4: Fuchs endothelial corneal dystrophy (ORPHA:98974, very frequent)
- TMPO: Familial isolated dilated cardiomyopathy (ORPHA:154, frequent)
- TNFRSF1B: Sézary syndrome (ORPHA:3162, occasional); Classic mycosis fungoides (ORPHA:2584, occasional)
- TNNC1: Familial isolated dilated cardiomyopathy (ORPHA:154, frequent)
- TNNI3: Familial isolated dilated cardiomyopathy (ORPHA:154, frequent)
- TNNT2: Familial isolated dilated cardiomyopathy (ORPHA:154, frequent)
- TPM1: Familial isolated dilated cardiomyopathy (ORPHA:154, frequent)
- TPRKB: Galloway-Mowat syndrome 5 (OMIM:617731, 1/2)
- TREX1: retinal vasculopathy with cerebral leukoencephalopathy and systemic manifestations (OMIM:192315)
- TRPC6: Hereditary steroid-resistant nephrotic syndrome (ORPHA:656, very frequent)
- TSHR: Hypothyroidism due to TSH receptor mutations (ORPHA:90673, very rare)
- TTN: Familial isolated dilated cardiomyopathy (ORPHA:154, frequent)
- TUBB: Multiple benign circumferential skin creases on limbs (ORPHA:2505, very frequent)
- TWNK: Autosomal dominant progressive external ophthalmoplegia (ORPHA:254892, very rare)
- TXNRD2: Familial isolated dilated cardiomyopathy (ORPHA:154, frequent)
- UBR1: Johanson-Blizzard syndrome (ORPHA:2315, occasional)
- UROD: Hepatoerythropoietic porphyria (ORPHA:95159, very rare)
- UROS: Congenital erythropoietic porphyria (ORPHA:79277, very rare)
- USB1: poikiloderma with neutropenia (OMIM:604173, 1/3)
- USP8: ACTH-secreting pituitary adenoma (OMIM:219090)
- VCL: Familial isolated dilated cardiomyopathy (ORPHA:154, frequent)
- VEZF1: Familial isolated dilated cardiomyopathy (ORPHA:154, frequent)
- VPS51: pontocerebellar hypoplasia, type 13 (OMIM:618606, 1/1)
- WT1: Hereditary steroid-resistant nephrotic syndrome (ORPHA:656, very frequent)
- ZEB1: Fuchs endothelial corneal dystrophy (ORPHA:98974, very frequent)
- ZNFX1: immunodeficiency 91 and hyperinflammation (OMIM:619644, 1/4)
- ZNHIT3: PEHO syndrome (OMIM:260565)

Genes in whose patients this phenotype was looked for and not seen (2):
- B2M (beta-2-microglobulin): (OMIM:620659, 0/1)
- IFT56 : biliary, renal, neurologic, and skeletal syndrome (OMIM:619534, 0/1)
